GO term: antifungal innate immune response
Species: Drosophila melanogaster
Database: Gene Ontology annotations
Description: An defense response against a fungus mediated through an innate immune response. An innate immune response is mediated by germline encoded components that directly recognize components of potential pathogens.
Identifier: GO:0061760
Parent terms: is a innate immune response; is a defense response to fungus
Aspect: biological process
Evidence codes: IDA direct assay; IEP expression pattern; IMP mutant phenotype

Genes annotated directly (10):
- BaraA2 (Baramicin A2): involved in, IDA PMID:34432851; IEP PMID:35714143
- GNBP-like3 (GNBP-like 3): involved in, IMP PMID:38175756
- psh (persephone): involved in, IMP PMID:12098703; IMP PMID:17190605
- GNBP3 (Gram-negative bacteria binding protein 3): involved in, IMP PMID:17190605; IMP PMID:38175756
- BaraA1 (Baramicin A1): involved in, IDA PMID:34432851; IMP PMID:34432851; IEP PMID:35714143
- CtsK1 (Cathepsin K1): involved in, IMP PMID:39819219
- pll (pelle): involved in, IMP PMID:10973475
- spz (spatzle): involved in, IMP PMID:10973475; IDA PMID:12872120; IMP PMID:17190605
- Tl (Toll): involved in, IMP PMID:10973475; IDA PMID:12872120; IMP PMID:17190605
- Tehao (tehao): involved in, IMP PMID:10973475
